microRNA set: Autoimmune thyroid disease
Species: Homo sapiens
Database: miEAA, miRPathDB KEGG mature

microRNAs (6):
hsa-miR-6750-5p, hsa-miR-6822-5p, hsa-miR-148a-3p, hsa-miR-152-3p, hsa-miR-146a-5p, hsa-miR-503-3p
